# SALL3 (spalt like transcription factor 3)

Organism: Homo sapiens
Source: ChEA3 tissue library, liver
Content: genes co-expressed with the factor in samples of this tissue

Co-expressed genes (300):
HOXB1, CRB2, ACTC1, PCDH8, HAND1, TMEM88, MSGN1, IGLON5, PODXL, HAPLN1, PLPPR3, PTCH1, ZSCAN10, VRTN, CD24P4, DNM1P50, RPL7P1, PTPN5, SLC39A2, PMEL, ZIC3, PSKH2, LIN28A, FZD8, TMEFF1,
CFC1, GDF3, IGDCC3, TBXT, SLC7A3, VANGL2, DNAH2, MYH10, SPTBN2, SELENOV, EFNB3, ALOX15, DNMT3B, NID2, COL26A1, SLC4A8, GPR20, CACNG7, NLRP2, SERPINB9, GAL3ST3, COLEC12, LLGL1, CCKBR, FIGNL2,
PLXNA2, TMEM235, ZNF423, ZFP42, NKX2-3, SALL4, RP11-810H18.1, ITM2C, TUB, MYL7, DRD2, SLC7A8, APLNR, GALNT8, CTD-2224J9.8, DOK4, NAALAD2, CDKN1C, APELA, FBN3, SP6, MSX2, RP11-887P2.3, SOX3, ASIC2,
FGFR1, WFIKKN1, WWC3, ELOBP3, CTB-167G5.7, EVX1, HIC2, ZNF516, FREM1, ANKRD63, TBX20, PRDM6, BRSK1, TYRP1, FOXI3, KCNQ2, DPY19L2P3, PCDH10, TMEM229A, COL23A1, RSPO2, TRIM71, TYRO3, KIF26B, MYCN,
ZNF765, SYTL5, PHF24, CYB5D1, LRATD2, NCAN, NXN, CTC-512J12.6, MACROH2A2, ADAMTS7, SEPTIN8, MAGEB17, ELAPOR2, TRIM6, NDRG4, FBXL19, NLGN2, RP11-747H12.4, DCHS1, AHNAK, MDFI, KCNA6, FBLN1, GATA6, CPSF1,
BCR, GPR78, HCN4, EPB41L3, R3HDM2P1, SLC2A7, NXPH2, SMARCA4, PITX2, LAMB1, RAB11FIP3, LRRN2, CERS1, PAX3, LAMC1, SYT6, PFKP, IGF2BP1, BHLHE23, SMAD9, SLC32A1, CCDC183, TET1, CIB2, HMX1,
SP9, TUBB2B, HNRNPA0, SLC6A6, PPP2R1A, PTPN13, GPR148, SLC16A3, STK25, ARID3A, NISCH, FSCN1, MEX3D, DSP, MEIS3, COL18A1, RCOR2, CPZ, PJA1, FAM171A2, EFNB1, KDM5B, TOP3A, TMEM98, ZNF702P,
SRC, PLPPR5, ADAMTS18, NYNRIN, FGD1, SV2A, CKB, TNNT1, FLNB, CRIM1, RPS9, EDN1, ARHGEF10, COL13A1, TPM3P9, FSHR, SVEP1, CCDC136, FRAS1, PHGDH, SERPINH1, CDX2, NMRK2, MEGF8, SPSB4,
CTB-50L17.10, ARID3B, BUB1B-PAK6, HOXB8, ADGRA2, ABL1, CAV1, FLII, GGA2, APLN, SRGAP2, RERE, P3H3, PTGFRN, TUBB6, PRAG1, CARM1, LL22NC03-75A1.9, NT5DC2, C8orf58, ANKS1A, IFT140, SSC4D, SPINDOC, LIX1,
HOXB4, ST6GALNAC3, ECE1, KLHL4, LHFPL1, AC104131.1, CASKIN1, EPHB3, RP11-168P6.2, CTB-60B18.23, KCNN1, SERPINH1P1, TMEM132C, EPHA8, RP11-1348G14.6, KDM2B, PTPN14, EPHA6, IGF2, ISYNA1, ROR2, FAM181B, MMRN1, GPR161, GAREM2,
NRP2, RP11-490H24.5, POLR3D, MEST, AC004062.2, LAMA5, YEATS2, CRISPLD1, THBS1, CACNG4, ATOH1, PPM1F, SBK1, SLC8A2, LRP4, ERCC2, MAB21L2, PLOD2, ZNF813, SOX12, KMT5C, AMOTL1, CPAMD8, APLP2, RP11-805F19.4,
GOLGA3, TUBB, ATP7B, SDK1, LBX1, EEF2, DACT1, HTR1E, TLN2, PI4KAP2, NYAP1, CCDC140, APBB1, GTF3C1, C17orf107, HOXA9, PLEKHG4B, TSPAN18, GRIK5, GUCA1A, EFS, ARL10, ADAM19, SLC2A3, KIF3C
